Organism: Homo sapiens
Source: Enrichr library Rummagene transcription factors
Set type: gene sets mined from supplementary tables of open-access papers
Resource: https://rummagene.com/

Genes (39):
ZNF629, ZNF598, ZNF121, ZNF267, ZNF652, ZNF623, ZNF880, ZNF585A, ZNF136, ZNF579, ZNF638, ZNF841, ZNF592, ZNF639, ZNF583, ZNF561, ZNF558, ZNF836, ZNF646, ZNF557, ZNF266, ZNF585B, ZNF124, ZNF622, ZNF641,
ZNF580, ZNF607, ZNF536, ZNF644, ZNF670, ZNF606, ZNF582, ZNF532, ZNF562, ZNF597, ZNF593, ZNF618, ZNF608, ZNF574

Set: PMC3930188-813067.f1.pdf-160-ZNF529 ZNF529
Study: PMC3930188
